Gene list: Blood-basophil
Species: Homo sapiens
Database: Enrichr library Tabula Sapiens
Set type: marker genes of a cell type
Resource: https://tabula-sapiens-portal.ds.czbiohub.org/

Genes (100):
ACTG1, B2M, EEF1A1, EEF1B2, FAU, FTH1, GAPDH, H3-3B, H4C3, HMGB1, HNRNPA1, HSP90AA1, HSP90AB1, MT-ATP6, MT-CO1, MT-CO2, MT-CO3, MT-CYB, MT-ND1, MT-ND2, MT-ND3, MT-ND4, MT-ND5, NACA, NPM1,
PFN1, PPIA, PTMA, RACK1, RPL10A, RPL11, RPL12, RPL13A, RPL14, RPL15, RPL18, RPL18A, RPL19, RPL21, RPL22, RPL23A, RPL26, RPL27, RPL27A, RPL28, RPL29, RPL3, RPL30, RPL32, RPL34,
RPL35, RPL35A, RPL36, RPL37, RPL37A, RPL38, RPL39, RPL4, RPL41, RPL5, RPL6, RPL7, RPL7A, RPL8, RPL9, RPLP0, RPLP1, RPLP2, RPS10, RPS11, RPS13, RPS14, RPS15, RPS15A, RPS16,
RPS18, RPS19, RPS2, RPS20, RPS21, RPS23, RPS24, RPS25, RPS27, RPS27A, RPS28, RPS29, RPS3, RPS3A, RPS4X, RPS5, RPS6, RPS7, RPS8, RPS9, RPSA, TMSB4X, TPT1, TUBA1B, YBX1
